Organism: Schizosaccharomyces pombe
Source: PomBase single-locus phenotype annotations

Genes whose perturbation gives this phenotype (5):
- gdt1 (GDT1-like protein): gdt1delta (deletion, microscopy) PMID:42742843
- pop1 (cullin 1 adaptor protein Pop1): pop1-364 (unknown, Not assayed or wild type, microscopy) PMID:9203581
- shk1 (PAK-like kinase Shk1): shk1-K415R,K416R (amino_acid_mutation, Not assayed or wild type, microscopy) PMID:8846783
- sum3 (translation initiation RNA helicase Sum3): sum3+ (wild_type, Overexpression, microscopy) PMID:10395922
- wsp1 (actin assembly factor): wsp1::leu1+ (disruption, Not assayed or wild type, microscopy) PMID:11076964

Further genes annotated to more specific terms (7):
act1, int6, kin1, mid1, moe1, pck1, tea4

Phenotype: viable swollen elongated vegetative cell
A cell morphology phenotype in which a vegetative cell is viable and has a larger volume, and is longer, than normal. In a swollen cell, both length and diameter may be greater than normal, although the cell is only considered elongated if the length:diameter ratio is also greater than normal.
Identifier: FYPO:0002479
Synonyms: viable elongated cell with increased cell volume; viable swollen elongated cell during vegetative growth
Parent terms: is a swollen vegetative cell; is a elongated vegetative cell; is a swollen elongated cell; is a viable vegetative cell
Child terms with annotated genes: viable elongated vegetative cell with swollen medial region (4); viable curved, elongated, swollen vegetative cell (2); viable branched, swollen, elongated, multinucleate vegetative cell (2)
